Organism: Homo sapiens
Source: DSigDB
Evidence: ChEMBL activity

Targets (4):
- PRKCD (protein kinase C delta)
- PRKCA (protein kinase C alpha)
- PRKCE (protein kinase C epsilon)
- RASGRP3 (RAS guanyl releasing protein 3)

Compound: Phorbol 12,13-dibutyrate
